cuticle development
Mus musculus, Gene Ontology annotations

The chemical reactions and pathways resulting in the formation of a cuticle, the outer layer of some animals and plants, which acts to prevent water loss.

Identifier: GO:0042335
Synonyms: cuticle anabolism; cuticle biosynthesis; cuticle biosynthetic process; cuticle formation; cuticle synthesis
Parent terms: is a anatomical structure development; part of multicellular organism development
Aspect: biological process
Evidence codes: IEA electronic annotation; IMP mutant phenotype; ISO sequence orthology

Genes annotated directly (2):
- Duox1 (dual oxidase 1): involved in, IEA; ISO
- Tmem79 (transmembrane protein 79): acts upstream of or within, IMP PMID:24084074
